Cell type: GABAergic neuron, Central amygdala
Species: Homo sapiens
Database: CellMarker 2.0
Cell Ontology: CL:0000617
Papers: Cellular, circuit and transcriptional framework for modulation of itch in the central amygdala. eLife 2021 (PMID 34032210)
Tissue: Central amygdala
Condition: normal

Marker genes (1):
- SLC32A1 (solute carrier family 32 member 1): reported as VGAT; experiment (PMID 34032210)
